MHC class II receptor activity
Mus musculus, Gene Ontology annotations

Combining with an MHC class II protein complex and transmitting the signal from one side of the membrane to the other to initiate a change in cell activity.

Identifier: GO:0032395
Parent terms: is a transmembrane signaling receptor activity; is a immune receptor activity
Aspect: molecular function
Evidence codes: IEA electronic annotation; ISO sequence orthology

Genes annotated directly (3):
- Cd3d (CD3 antigen, delta polypeptide): contributes to, IEA; ISO
- Cd3e (CD3 antigen, epsilon polypeptide): contributes to, IEA; ISO
- Cd3g (CD3 antigen, gamma polypeptide): contributes to, IEA; ISO

Genes annotated directly: contributes to, ISO (4):
Cd247, Trbc1, Trbc2, Tcra
